Disease: small intestine carcinoid neuroendocrine tumor
Species: Danio rerio
Database: Alliance of Genome Resources disease annotations
Description: A neuroendocrine tumor that has material basis in cells of the neuroendocrine system and that is located in the small intestine.
Identifier: DOID:0050925
Parent terms: is a small intestine cancer; is a neuroendocrine tumor
Evidence codes: IEA electronic annotation

Associated genes (9):
- errfi1a (ERBB receptor feedback inhibitor 1a): marker via orthology, IEA based on Errfi1 (Rno)
- pmp22a (peripheral myelin protein 22a): marker via orthology, IEA based on Pmp22 (Rno)
- pmp22b (peripheral myelin protein 22b): marker via orthology, IEA based on Pmp22 (Rno)
- serpina10a (serpin peptidase inhibitor, clade A (alpha-1 antiproteinase, antitrypsin), member 10a): marker via orthology, IEA based on Serpina10 (Rno)
- serpina10b (serpin peptidase inhibitor, clade A (alpha-1 antiproteinase, antitrypsin), member 10b): marker via orthology, IEA based on Serpina10 (Rno)
- slit2 (slit homolog 2 (Drosophila)): marker via orthology, IEA based on Slit2 (Rno)
- syt13 (synaptotagmin XIII): marker via orthology, IEA based on Syt13 (Rno)
- tgfbr2a (transforming growth factor beta receptor 2a): marker via orthology, IEA based on Tgfbr2 (Rno)
- tgfbr2b (transforming growth factor beta receptor 2b): marker via orthology, IEA based on Tgfbr2 (Rno)
